Transcription factor: ZNF688 (zinc finger protein 688)
Species: Homo sapiens
Database: ChEA3 tissue library, pancreas
Content: genes co-expressed with the factor in samples of this tissue

Co-expressed genes (300):
RPL23AP19, ALG14, RPS2P45, SYCP3, CCNDBP1, NIFKP4, OR7E148P, HTATSF1P1, SLC25A48, AC008686.1, CD3G, RNASEH2B, TPT1P12, RP11-531F16.3, GCM1, RPL6P21, MSX1, AC091493.1, RP11-494M8.1, RP11-503N18.5, RP11-354K4.1, BCDIN3D, AC025263.3, GBP1P1, PPM1N,
RHD, RP11-382J24.2, RP5-928E24.4, RP11-451G4.2, GDPGP1, MTHFD2P1, CTD-2062F14.2, AC004386.4, RP13-383K5.4, RP11-329N22.2, CIBAR1P1, RPS3AP46, EMX2, HMGN1P14, RP11-266E8.2, VN1R8P, CTD-2299E8.1, RPL22P18, PRAMEF17, OR7E35P, KRTAP5-4, OR7E55P, SEC63P2, RP11-480O10.2, RP11-159K7.1,
UBE2HP1, PSMC1P3, PPP1R12BP1, CDY7P, GPR85, RP11-307L3.2, RP6-159A1.2, RP5-964H19.2, KB-1980E6.2, MTATP8P2, OR8B5P, RP11-350G24.2, AK6P2, RP11-638L3.4, BRD7P1, RPL7AP69, SULT1A1, RPGRIP1, CELF5, RP11-534I8.1, RP11-43P5.1, ZNF66, RP3-455H14.1, GNAQP1, EFR3B,
RP11-113I24.1, RP11-1217F2.22, RPS5P7, SCUBE1, DNAJB5P1, FGF8, RP11-66N5.2, FARSBP1, LARP1BP1, RP11-93O17.2, OR7E21P, KXD1, RP11-703I16.3, MYOG, ZNF736P11Y, SLC35G3, CYCSP35, RP11-548N1.1, CTD-3233P19.8, LMO3, CTAGE12P, CRB1, MTND4P13, RP11-420K14.1, RP11-472B18.1,
RP11-104C4.6, RP11-532L16.1, RP11-628J14.1, TSPY5P, RP5-994D16.11, RP11-364M6.1, OR2H2, KLLN, IMPDH1P6, ZNF72BP, ZNF284, CDC42SE1, AC090453.1, UBTFL9, HMGB3P5, CDKL1, SDAD1P2, RPS6P21, LYPD4, ADRB1, MARK2P8, RPS20P35, ABC7-42418200C9.1, SDHCP4, TMEM239,
UBE2NL, DASS-23B5.1, OTUD4P1, PDGFA, VEZF1P1, NDUFB4P2, RP1-292B18.1, FAM110D, RP4-775C13.1, MTND1P14, MTND2P40, PPIL6, IFNL3P1, RPS3AP5, RP11-309P22.1, TTC39C, AC010733.5, ERHP1, RP11-883G10.1, MS4A10, PPP1R2B, GRM3, AC017078.1, AICDA, RP11-342F17.2,
RPL7P36, CNR2, NT5C3AP1, ZNF92P2, UBTFL11, PCNX2, MTND5P21, CMB9-14B22.1, RP11-473P24.2, WIF1, HNRNPA1P47, TBR1, FAM76A, AC073264.10, PGBD4, RP3-341D10.1, FUCA1P1, SHLD2P2, RP11-21G15.1, NPM1P14, TPT1P11, MYADML, CT55, CTD-2538A21.1, RP11-383G6.4,
RP1-34L19.1, YWHAQP7, CD47, RP11-347H15.2, TUBB4BP7, AC004938.5, SHCBP1L, NPM1P11, DLX6, ZNF723, SERBP1P1, CSF2RA, DCUN1D3, EYA1, AC073055.2, CNDP1, EIF2S2P5, CACNG2, RHOXF2B, OPRK1, RP11-163G10.2, ENO4, MARVELD2, MIR9-1HG, TEX56P,
DDX6P2, MYO3B, SLC13A1, RP4-673D20.6, KLHL34, INTS6, HNRNPA1P28, GTF2IRD2P1, SRGAP2B, CFAP53, FGF18, CCNL2P1, USF1, SVIL2P, AKAP17BP, RP11-112N23.1, RP4-791C19.1, WNT3, ERBB4, MS4A2, RP11-792A8.3, SCRG1, RP11-466F5.9, ZNF285, RAD51AP1P1,
MKRN9P, RP11-474L11.5, SPMIP2, ARIH1, TNIP3, RP11-129B9.1, RPL7AP31, RP11-608O8.2, KIAA1210, GSTA9P, RP11-349N19.2, RP11-256K7.1, SDC3, YWHAZP3, SALL3, PMS2P5, NAP1L1P2, RP11-362F19.2, LILRA5, PSG2, SLC60A2P1, STAR, AC083899.1, RP11-179A10.2, RP11-462L8.2,
ZNF849P, ZNF733P, RPL4P1, TUBBP2, ZNF519P3, SLC26A4, PPIAL4G, ST13P3, OFD1P17, GAN, AC015688.3, IL5RA, AC013470.6, RPL7AP64, BAG4, HNRNPA1P23, TMPRSS11B, RPL23AP48, HSP90AB3P, CSRP3, RP11-613H2.2, PGK1P2, CELF4, EEF1GP3, ELAVL3,
IBA57, RP11-123C21.2, TPM4P1, RP1-296G17.3, HS3ST3B1, RPL21P135, BTBD7P1, RP11-119F7.3, RP11-359H18.2, SERAC1, NDUFAF4P2, SPATA6, LRRC37A, RP11-694O4.1, AC108039.1, BROX, GPATCH2, ZNF680P1, USP44, RP6-191P20.3, RBM17P4, RP11-516A11.1, AFMID, BNIP3P8, RP11-114M5.1
